SCYL1 (SCY1 like pseudokinase 1)
Homo sapiens, KEA3, HIPPIE library

Content: binding partners from HIPPIE

Interacting proteins (35):
- COIL (coilin)
- SPTY2D1 (SPT2 chromatin protein domain containing 1)
- CDH1 (cadherin 1)
- AVIL (advillin)
- AXIN1 (axin 1)
- APP (amyloid beta precursor protein)
- TES (testin LIM domain protein)
- CCNF (cyclin F)
- SEC31A (SEC31 homolog A, COPII component)
- DAPK1 (death associated protein kinase 1)
- CDC25A (cell division cycle 25A)
- AGPAT3 (1-acylglycerol-3-phosphate O-acyltransferase 3)
- UBR3 (ubiquitin protein ligase E3 component n-recognin 3)
- ACTR1B (actin related protein 1B)
- ESR2 (estrogen receptor 2)
- POLA2 (DNA polymerase alpha 2, accessory subunit)
- SCYL1 (SCY1 like pseudokinase 1)
- KSR1 (kinase suppressor of ras 1)
- KLHL2 (kelch like family member 2)
- XPO1 (exportin 1)
- NEK7 (NIMA related kinase 7)
- DUSP23 (dual specificity phosphatase 23)
- GORAB (golgin, RAB6 interacting)
- TMEM17 (transmembrane protein 17)
- CRTC3 (CREB regulated transcription coactivator 3)
- NTRK1 (neurotrophic receptor tyrosine kinase 1)
- CWC27 (CWC27 spliceosome associated cyclophilin)
- CD93 (CD93 molecule)
- CHD1L (chromodomain helicase DNA binding protein 1 like)
- CTDSPL2 (CTD small phosphatase like 2)
- REST (RE1 silencing transcription factor)
- NOD2 (nucleotide binding oligomerization domain containing 2)
- P4HA2 (prolyl 4-hydroxylase subunit alpha 2)
- EGFR (epidermal growth factor receptor)
- AURKA (aurora kinase A)
